GO term: tRNA wobble guanine modification
Species: Macaca mulatta
Database: Gene Ontology annotations
Description: The process in which a guanine at position 34 of a tRNA is post-transcriptionally modified. The wobble nucleoside of the tRNA sequence  (position 34) corresponds to the first position of the anticodon.
Identifier: GO:0002099
Parent terms: is a tRNA wobble base modification
Child terms with annotated genes: tRNA queuosine(34) biosynthetic process (1)
Aspect: biological process
Evidence codes: IBA biological aspect of ancestor; IEA electronic annotation

Genes annotated directly (3):
- QTRT1 (queuine tRNA-ribosyltransferase catalytic subunit 1): involved in, IEA
- QTRT2 (queuine tRNA-ribosyltransferase accessory subunit 2): involved in, IEA
- QTGAL (queuosine-tRNA galactosyltransferase): involved in, IBA

Further genes annotated to more specific terms (1):
- SLC35F2 (solute carrier family 35 member F2)
